Organism: Bos taurus
Source: Gene Ontology annotations
Aspect: biological process
Evidence codes: IEA electronic annotation; ISS sequence or structural similarity

Genes annotated directly (3):
- SIRT4 (sirtuin 4): involved in, ISS
- PCK1 (phosphoenolpyruvate carboxykinase 1): involved in, IEA
- GLUD1 (glutamate dehydrogenase 1): involved in, IEA; ISS

Further genes annotated to more specific terms (9):
IDH3B ACO2 IDH2 IDH3A IDH3G ACLY CS ACO1 IDH1

GO term: tricarboxylic acid metabolic process
The chemical reactions and pathways involving dicarboxylic acids, any organic acid containing three carboxyl (COOH) groups or anions (COO-).
Identifier: GO:0072350
Synonyms: tricarboxylic acid metabolism
Parent terms: is a carboxylic acid metabolic process
Child terms with annotated genes: citrate metabolic process (4); isocitrate metabolic process (5)
